mRNA capping enzyme complex
Xenopus tropicalis, Gene Ontology annotations

A protein complex that consists of an RNA 5' triphosphatase and a guanyl transferase (Cet1p and Ceg1p in S. cerevisiae; Pct1 and Ceg1 in S. pombe) and is involved in mRNA capping.

Identifier: GO:0031533
Parent terms: is a nuclear protein-containing complex
Aspect: cellular component
Evidence codes: IBA biological aspect of ancestor; IEA electronic annotation; ISS sequence or structural similarity

Genes annotated directly (1):
- ramac (RNA guanine-7 methyltransferase activating subunit): part of, IEA; ISS; IBA
